autosomal recessive cutis laxa type IIIB
Rattus norvegicus, Rat Genome Database disease ontology annotations

An autosomal recessive cutis laxa type III that has material basis in homozygous or compound heterozygous mutation in the PYCR1 gene on chromosome 17q25.

Identifier: DOID:0070138
Synonyms: ARCL3B; De Barsy syndrome B
Parent terms: is a autosomal recessive cutis laxa type III
Evidence codes: ISO sequence orthology

Genes annotated directly (1):
- Pycr1 (pyrroline-5-carboxylate reductase 1): ISO from OMIM; ISO from ClinVar PMID:16199547
